Organism: Homo sapiens
Source: miEAA, miRWalk GO mature

microRNAs (5):
- hsa-miR-128-3p
- hsa-miR-335-5p
- hsa-miR-181a-5p
- hsa-miR-148b-3p
- hsa-miR-1-3p

microRNA set: GO0004983 neuropeptide y receptor activity
